Organism: Homo sapiens
Source: GenCC gene-disease validity submissions

Genes (1):
- POLE (DNA polymerase epsilon, catalytic subunit): strong (autosomal recessive, G2P) PMID:23230001 PMID:25948378; strong (autosomal dominant, PanelApp Australia) PMID:23230001 PMID:30503519

Disease: intrauterine growth retardation, metaphyseal dysplasia, adrenal hypoplasia congenita, genital anomalies, and immunodeficiency
Identifier: MONDO:0032684
